Organism: Homo sapiens
Source: miEAA, miRWalk GO mature

microRNAs (2):
- hsa-miR-375-3p
- hsa-miR-615-3p

microRNA set: GO0015840 urea transport
